DERL3
Homo sapiens, miEAA, NPInter mature

microRNAs (22):
- hsa-miR-485-3p
- hsa-miR-138-2-3p
- hsa-miR-3184-3p
- hsa-miR-151b
- hsa-miR-151a-3p
- hsa-miR-665
- hsa-miR-497-3p
- hsa-miR-501-3p
- hsa-miR-502-5p
- hsa-miR-195-3p
- hsa-miR-7-2-3p
- hsa-miR-423-5p
- hsa-miR-4500
- hsa-miR-670-5p
- hsa-miR-15b-5p
- hsa-miR-16-1-3p
- hsa-miR-503-3p
- hsa-miR-6884-5p
- hsa-miR-3064-3p
- hsa-miR-375-3p
- hsa-miR-424-5p
- hsa-miR-6504-3p
